Organism: Mus musculus
Source: Alliance of Genome Resources disease annotations
Evidence codes: IEA electronic annotation

Associated genes (1):
- Gon4l (gon-4 like): implicated via orthology, IEA based on GON4L (Hsa)

Disease: Li-Takada-Miyake syndrome
An autosomal recessive intellectual developmental disorder characterized by prenatal-onset growth impairment, developmental delay, mild intellectual disability, speech impairment, progressive and disproportionate microcephaly or small head, facial asymmetry, congenital heart anomaly, and brain structure abnormalities that has material basis in homozygous mutation in the GON4L gene on chromosome 1q22.
Identifier: DOID:0070801
Synonyms: GON4L-related disorder; LTMS
Parent terms: is a autosomal recessive intellectual developmental disorder; is a microcephaly; is a congenital heart disease; is a language disorder
